Organism: Schizosaccharomyces pombe
Source: PomBase single-locus phenotype annotations

Genes whose perturbation gives this phenotype (1):
- alp5 (chromatin-remodeling complex subunit Arp4): alp5-1134 (amino_acid_mutation, Not assayed or wild type, microscopy) PMID:15483052

Further genes annotated to more specific terms (3):
mlo3, gcn5, pcf1

Phenotype: normal histone H3-K14 acetylation during vegetative growth
A cellular process phenotype observed in the vegetative growth phase of the life cycle in which acetylation of lysine at position 14 of histone H3 is normal (i.e. indistinguishable from wild type).
Identifier: FYPO:0003224
Synonyms: normal histone H3 K14 acetylation during vegetative growth; normal histone H3K14 acetylation during vegetative growth; normal histone lysine H3 K14 acetylation during vegetative growth
Parent terms: is a normal histone acetylation during vegetative growth
Child terms with annotated genes: normal histone H3-K14 acetylation at centromere outer repeat during vegetative growth (2); normal histone H3-K14 acetylation at centromere inner repeat during vegetative growth (1); normal histone H3-K14 acetylation at protein coding gene during vegetative growth (1)
